Disease: mitochondrial complex IV deficiency nuclear type 17
Species: Danio rerio
Database: Alliance of Genome Resources disease annotations
Description: A COX deficiency, benign infantile mitochondrial myopathy that has material basis in homozygous or compound heterozygous mutation in the COA8 gene on chromosome 14q32.33.
Identifier: DOID:0070502
Synonyms: COA8-RELATED CONDITION; MC4DN17
Parent terms: is a autosomal recessive disease; is a COX deficiency, benign infantile mitochondrial myopathy
Evidence codes: IEA electronic annotation

Associated genes (1):
- coa8 (cytochrome c oxidase assembly factor 8): implicated via orthology, IEA based on COA8 (Hsa)
